Organism: Bos taurus
Source: Gene Ontology annotations
Aspect: molecular function
Evidence codes: IBA biological aspect of ancestor

Genes annotated directly (1):
- MSL3 (MSL complex subunit 3): enables, IBA

GO term: histone H4K16ac reader activity
A histone reader that recognizes a histone H4 acetylated at lysine 16.
Identifier: GO:0140046
Parent terms: is a histone H4 reader activity
